cytoplasmic side of plasma membrane
Nakaseomyces glabratus CBS 138, Gene Ontology annotations

The leaflet of the plasma membrane that faces the cytoplasm, including any protein embedded in, attached to, or peripherally associated with it.

Identifier: GO:0009898
Synonyms: internal leaflet of plasma membrane; internal side of plasma membrane
Parent terms: is a cytoplasmic side of membrane; part of plasma membrane
Child terms with annotated genes: extrinsic component of cytoplasmic side of plasma membrane (2)
Aspect: cellular component
Evidence codes: IEA electronic annotation

Genes annotated directly (3):
- CAGL0F05269g: located in, IEA
- CAGL0F05885g: located in, IEA
- CAGL0I09218g: located in, IEA

Further genes annotated to more specific terms (2):
CAGL0I08195g, CAGL0J11396g
